# IRES-dependent viral translational initiation

Organism: Bos taurus
Source: Gene Ontology annotations
Aspect: biological process
Evidence codes: IEA electronic annotation

Process by which viral mRNA translation is initiated, where a domain in the 5' untranslated region (UTR) of the viral mRNA called an internal ribosome entry site (IRES) binds the host 43S preinitiation complex, circumventing regular cap-dependent translation initiation.

Genes annotated directly: involved in, IEA (7):
EIF3B, EIF3F, EIF2D, EIF3A, PTBP1, CSDE1, EIF3D

Identifier: GO:0075522
Parent terms: is a viral process; part of viral translation
